thalamus development (GO:0021794)
Mus musculus, miEAA, GO Annotations indirect mature

microRNAs (78):
mmu-miR-467f mmu-miR-7b-5p mmu-miR-302b-3p mmu-miR-3473d mmu-miR-541-5p mmu-miR-742-3p mmu-miR-669o-3p mmu-miR-669m-5p mmu-let-7b-5p mmu-miR-410-3p mmu-miR-466d-5p mmu-miR-324-5p mmu-miR-344e-3p mmu-miR-326-3p mmu-miR-3085-3p mmu-miR-297a-5p mmu-miR-466m-5p mmu-miR-19a-3p mmu-miR-3110-5p mmu-miR-302a-3p mmu-miR-466l-3p mmu-miR-3064-5p mmu-miR-297b-5p mmu-miR-291a-3p mmu-miR-1896
mmu-miR-183-5p mmu-miR-291a-5p mmu-miR-129-2-3p mmu-miR-105 mmu-miR-125b-5p mmu-miR-466i-5p mmu-miR-466e-3p mmu-miR-3097-3p mmu-miR-425-5p mmu-miR-466k mmu-miR-3971 mmu-miR-466n-5p mmu-miR-324-3p mmu-miR-5127 mmu-miR-466d-3p mmu-miR-466g mmu-miR-674-5p mmu-miR-466j mmu-miR-210-3p mmu-miR-509-5p mmu-miR-1264-3p mmu-miR-741-3p mmu-miR-669m-3p mmu-miR-295-3p mmu-miR-9-5p
mmu-miR-150-5p mmu-miR-717 mmu-miR-3065-5p mmu-miR-1192 mmu-miR-1912-3p mmu-miR-297c-5p mmu-miR-466l-5p mmu-miR-344d-3p mmu-miR-495-3p mmu-miR-5125 mmu-miR-294-3p mmu-miR-30e-5p mmu-miR-664-3p mmu-miR-340-5p mmu-miR-669a-3-3p mmu-miR-126a-5p mmu-miR-669a-3p mmu-miR-291b-5p mmu-miR-129-1-3p mmu-miR-467g mmu-miR-466h-5p mmu-miR-302d-3p mmu-miR-297b-3p mmu-miR-696 mmu-miR-466n-3p
mmu-miR-15a-5p mmu-miR-466a-3p mmu-miR-17-5p
